triose-phosphate isomerase activity
Homo sapiens, Gene Ontology annotations

Catalysis of the reaction: D-glyceraldehyde 3-phosphate = dihydroxyacetone phosphate.

Identifier: GO:0004807
Parent terms: is a intramolecular oxidoreductase activity, interconverting aldoses and ketoses
Aspect: molecular function
Evidence codes: EXP inferred from experiment; IBA biological aspect of ancestor; IDA direct assay; IEA electronic annotation; NAS non-traceable author statement; TAS traceable author statement

Genes annotated directly (1):
- TPI1 (triosephosphate isomerase 1): enables, IDA PMID:18562316; TAS PMID:2579079; NAS PMID:2876430; EXP PMID:6434534; 2 more
